# autosomal recessive nonsyndromic deafness 49

Organism: Rattus norvegicus
Source: Alliance of Genome Resources disease annotations
Evidence codes: IEA electronic annotation

An autosomal recessive nonsyndromic deafness that is characterized by prelingual onset with moderate to profound, stable hearing loss and has material basis in mutation in the MARVELD2 gene on chromosome 5q13.

Associated genes (1):
- Marveld2 (MARVEL domain containing 2): implicated via orthology, IEA based on MARVELD2 (Hsa)

Identifier: DOID:0110506
Synonyms: autosomal recessive deafness 49; AUTOSOMAL RECESSIVE NONSYNDROMIC HEARING LOSS 49; DFNB49; MARVELD2-RELATED CONDITION; MARVELD2-RELATED DISORDERS; neurosensory deafness, autosomal recessive 49
Parent terms: is a autosomal recessive nonsyndromic deafness
